# PMC7061208-BMB-53-082 Supple2.xls-up T24 Vs SV HUC 1-Unnamed 14

Organism: Homo sapiens
Source: Enrichr library Rummagene signatures
Set type: gene sets mined from supplementary tables of open-access papers
Resource: https://rummagene.com/

Labelled up (410):
ABCC1 ACAD10 ACOT8 ACTG2 ADAMTS6 ADCY2 ADCY9 ADGRB3 ADGRL2 ADSL AHNAK AKAP10 ANAPC7 ANXA6 APLP2 ARHGEF12 ARID1B ARID3B ARPC1B ARVCF ASH1L ASPHD1 ATF1 ATM ATP11C
ATP6V0B ATP9A AURKB B4GALT6 BACH1 BBS1 BCAS3 BCL11B BLTP3A BNC2 BOP1 BRCA2 CACHD1 CACNA1A CAMK4 CASC3 CASTOR2 CASTOR3P CCDC40 CCT8 CD320 CD44 CD74 CDC40 CDH13
CDYL2 CELSR1 CEP72 CFAP251 CKAP5 CMIP CNIH3 CNN2 CNOT1 COA8 COL24A1 COL3A1 COL8A1 COPZ2 CORO2A CPT1A CREB3L2 CRYZL1 CTPS2 CUL7 CYFIP1 CYP2S1 DCAF1 DDX11 DDX11L8
DDX12P DDX17 DDX55 DENND3 DGKA DHDDS DIP2C DKC1 DLGAP4 DNAJB12 DNHD1 DNMT3A DOHH DUS2 DUSP16 DYNC1H1 DYNC1LI2 DYNC2H1 EDA2R EEF2 EFEMP1 EIF2AK3 EIF2S3 EIF2S3B EIF3D
ELOVL6 ENGASE EPB41L1 EPB41L4A ESPL1 ETV6 EVC2 EXTL3 FAM120B FAM135A FAM53B FANCA FASTK FBLN1 FBN1 FBXO10 FBXO11 FGFR1 FLI1 FLNA FMN1 FMNL2 FMNL3 FNDC3B FOCAD
FOXJ2 FRYL FSCN1 FZR1 G6PD GAK GALNT18 GATAD1 GATAD2A GDI2 GGT7 GLIS1 GLIS3 GOLM2 GRB10 GSE1 H3-3A H3-5 HCLS1 HDAC9 HIPK3 HLCS HMGA2 HPS4 IFT46
IKBKB IL1RN INO80 INPP4B INSIG1 INTS3 INTS4 INTS9 ITFG2 ITGAX ITGB1BP2 ITGB7 ITPKC ITPRID2 KCNQ5 KDM4B KDM8 KIAA1328 KIAA1549L KIFC1 KNTC1 KRT1 KRT5 LAMA5 LCAT
LDLR LGALS1 LMBR1L LPP LRP5 LTBP4 MAOA MAP3K11 MAP3K13 MARCKSL1 MAST2 MCC MCCC1 MCM7 ME2 MIA3 MIER1 MLLT3 MPO MRAP2 MRPL4 MSANTD3-TMEFF1 MT-ND5 MTPAP MYH9
MYL9 MYOF NAIP NALCN NAV1 NCEH1 NEK4 NEK9 NEMF NID1 NTRK2 NUCB1 NUDC NUFIP2 NUP155 NUP214 NUP98 NXN OCRL OSBPL2 P2RX1 PABPC1 PABPC3 PABPC4 PATL1
PCBP2 PCCA PCCB PDE10A PDGFRL PDLIM1 PHF21A PICALM PIF1 PIP5K1C PLCG2 PLEKHA4 PLEKHM2 PLK1 PNPLA3 POC1A POC1B POLR2E PPA2 PPP3CB PPP4R3B PRDM5 PRKACB PRKD1 PRKG2
PRSS12 PRSS57 PSMA5 PSMA7 PTPN12 PTPRG QPRT QSER1 QTGAL RAB31 RAD51 RAI14 RANBP1 RASSF2 RAVER2 RBBP8 RBMS3 RBPMS RCL1 RELB RFX2 RGS12 RHBDD1 RICTOR RIN2
RMC1 RNF114 RNF121 RNF126 RNF170 RNF38 RNLS ROBO2 RPL13A RPL34 RRBP1 RSPRY1 S100A2 SATB1 SCAP SCARA3 SCD SERINC1 SFMBT2 SHC3 SHKBP1 SIAE SLC11A2 SLC25A3 SLC38A7
SLC39A8 SLC9A5 SMN1 SMN2 SNAP47 SNRNP40 SNRPN SNURF SNX11 SNX19 SOBP SOX6 SPATA6 SPOCK1 SPRR1B SSBP2 SSH2 ST3GAL3 ST6GAL1 STIM2 STK40 STX1A SUCO SULT1A1 SULT1A2
SULT1A3 SULT1A4 SUPT5H SUSD1 SUSD6 TARS2 TATDN3 TBC1D19 TBC1D9 TBCD TENT4A TEP1 TFCP2 TGFB1 THBS1 THSD4 TIMP1 TIPARP TLN1 TM9SF4 TMEFF1 TMEM147 TMEM230 TMEM245 TMEM268
TMEM59 TMSB4X TMTC1 TMX4 TNFRSF21 TNRC6B TOM1L1 TOX2 TP53BP1 TPT1 TPT1P8 TRAPPC4 TRIM24 TRIP4 TSPAN4 TTBK2 TTC1 TTC19 TTC28 TUBA1C UBAP2 UBASH3B UBE2C UBE4B UBR1
UHRF1 UNC13B UNC5D UNK VEGFC VIPR1 VMP1 VPS13B VPS72 WASHC4 WDFY3 WNK1 WSCD1 WWP2 XPO1 XPO5 XPO6 YBX3 ZBTB20 ZBTB35 ZCCHC7 ZEB1 ZFPM2 ZMYM4 ZNF142
ZNF267 ZNF451 ZNF462 ZNF521 ZNF608 ZNF618 ZNF710 ZNF836 ZNF841 ZP3

Study: PMC7061208
